lateral part of alar p3
Mus musculus, Enrichr library Allen Brain Atlas

Set type: genes expressed above or below the brain average in a brain structure
Resource: http://www.brain-map.org/

Up-regulated or higher (301):
Abhd12b, Acaa2, Ace, Acsl3, Adamts19, Adarb2, Adcy10, AIM1, Ankmy1, Ankrd22, Antxrl, Ap4m1, Aqp1, Arhgap23, Arhgap24, Armc2, Aspa, Bach2, Bmper, C11ORF94, C19ORF38, C1ORF192, C2ORF40, C3ORF18, C6ORF201,
Calml4, Catsperb, Cbx4, Ccdc125, Ccdc60, Ccdc7a, Cd82, Cd9, Cdc42ep2, Cdc6, Cdh23, Cecr2, Cel, Cfd, Chlsn, Cldn16, Cldnd2, Clic4, Cnksr3, Coch, Col22a1, Corin, Cpa3, Creb5, Cryab,
Crybb3, Csrp1, Ctps1, Ctrc, CXORF65, Cyp11a1, Ddah1, Dlx6, Dpt, Ecel1, Efcab9, Eif2a, Eml3, Enpp6, Epo, Ergic2, Ero1b, Esrrg, Extl3, Ezr, F2r, Fam151b, Fam163a, Fam20c, Far2,
Fem1c, Fgd5, Fhdc1, Fign, Fkbp10, Frat2, Frmd8, Fryl, Gabrd, Gad2, Galnt5, Galnt6, Gbe1, Gbp4, Rgs16, Gemin6, Gjc1, Glipr2, Glrx2, Golga7, Gpr15, Gpr82, Gpx1, Grm3, Gsn,
Gss, Gzma, H1f6, H2aj, Has1, Has2, Hcrt, Hnrnph3, Htra4, Hydin, Iah1, Id4, Igfals, Ikzf2, Il17re, Il27ra, Il36g, Il7, Inhbb, Inpp4b, Inpp5a, Isl1, Itga1, Itgae, Kcnip1,
Kcnj13, Kcns3, Khdc4, Kprp, Krt18, Krt27, Krt8, Lama5, Lamp2, Lancl3, Lef1, Lgals2, LHFP, LOC101929327, Lrrc36, Lrrc38, Lrrtm1, Lrtm2, Lsm5, Ly96, Mageb5, Magee2, Mcam, Mcat, Mefv,
Megf11, Mobp, Mtrr, Myo1d, Naglu, Nell1, Nenf, Nid2, Nlrp12, Nr2f1, Nup37, Oas2, Olig1, Omd, Opalin, Or10v1, Or1j1, Or52b4, Or5a1, Or6a2, OR7C2, Osr2, Otp, Oxt, P2rx1,
Pax6, Pbxip1, Pcdha1, Pde7b, Pgm5, Pheta2, Phlpp1, Pkp2, Plch1, Plekha7, Plekhb1, Plekhg1, Pmch, Pnliprp2, Pnoc, Pou4f3, Ppard, Ppp4r4, Prkcd, Prlr, Prss41, Pspn, Pstpip2, Ptpn7, Pvalb,
Rab31, Rab37, Ramp3, Rasd2, Rasgrp4, Raver2, Reps2, RNASET2, Rnf144b, Rora, Rorb, Rrad, Rrs1, Samd5, Sap30bp, Scin, Scube2, Sdf2l1, Secisbp2l, Sema4d, Sema6a, Senp8, Serpina7, Serpinf1, Sesn2,
Sgk1, Sgk2, Sh3d19, Shisal1, Siglecl1, Slc12a2, Slc16a8, Slc22a15, Slc23a1, Slc39a13, Slc44a1, Slc45a1, Slitrk6, Smad6, Snip1, Sntg2, Socs6, Sostdc1, Sox10, Sst, Stard9, Stk24, Stra6, Surf6, Syce1,
Syt6, Syt9, Sytl4, Tab3, Tac2, Taf7l, Tagap, TAS2R4, Tcf7l2, Tcn2, Tdrd3, Themis, Tifa, Tiprl, Tln2, Tm7sf2, Tm7sf3, TMEM110-MUSTN1, Tmem232, Tmem236, Tnnt1, TP63, Tpd52l1, Tprg1, Trdmt1,
Trh, Trim42, Trim59, Trim65, Trpv4, Tspan2, Ttr, Ttyh2, Txn1, Ubash3b, Ucn3, Unc93a, UTP14C, Vamp5, Vangl1, Vegfc, Vipr2, Vwc2, Wdr5, Wdr64, Wfdc2, Wfdc5, Wnt3a, Zfp641, Zfp804a,
Zswim1

Down-regulated or lower (300):
Grp, Abca6, Abhd11, Abhd5, Acp6, Adam33, Adat2, Adm, Afdn, Ahctf1, Akr1d1, Aldh1l2, Dao, Apoc2, Armc8, Art5, Asb5, Tat, Atg7, Barx2, Bckdk, Bcl10, Bcl6, Bex3, Brca1,
Brca2, C11ORF86, C18ORF54, C19ORF60, C1ORF68, C2ORF42, Ca5b, Cant1, Cblc, Ccdc15, Ccdc83, Ccl17, Cd180, Cd274, Cd3g, Cd80, Cdkn1a, Cdkn2b, Cdx2, Cept1, Cimip2b, Cldn9, Clec11a, Clint1, Cln3,
Cmbl, Cnn1, Cntnap4, Cog4, Cog5, Cripto, Cspp1, Cst7, Cxcr2, CYP4F8, Cyp7a1, Dctd, Degs2, Dennd3, Det1, Dmtf1, Dmwd, Dnaaf5, Dnase1l1, Dnd1, Dok4, Dop1b, Dppa4, Dtx1, Duoxa2,
E4f1, Ebf1, Edem1, Eid2b, Eif2b4, Eif3k, Emg1, Emilin2, Emx1, Hlf, Fam78b, Fam98b, Fastkd5, Fbxl6, Fcho2, Fetub, Fgf15, Fhit, Folr2, Fosl1, Foxk2, Fundc1, Fut4, Fut7, Fzd2,
Garin5a, Gas1, Gata3, Gatad1, Gba1, Gc, Gcnt2, Gemin4, Gfpt2, Gimap4, Glce, Gle1, Glt1d1, Gpx5, Grm2, Gspt2, Gtf2a2, Gtf3c2, Hacd1, Hax1, Hebp2, Hipk3, Hnf4a, Hoxb13, Hoxb6, Hspa14,
Hunk, Igf1, Igsf21, Ints8, Irgc, Irx2, Itga10, Junb, Kcng1, Kdm2b, Khsrp, Kif12, Klrb1, Kpna1, Lad1, Lgr5, Lmna, Lrrc4b, Ltc4s, Ly9, Lyst, Lztfl1, Manbal, Marchf4, Mbd4,
Med1, Mmp9, Mrpl32, MS4A6A, Mtus2, Myb, Naa15, Nab2, Nadk, Neurl1a, Nlrc4, Nlrp5, Myc, Ntf5, Nudcd2, Nudt16, Nufip1, Or52d1, Oxa1l, P3h1, Paics, Patl1, Patz1, Pcbd2, Pcdhb5,
Pde3b, Pdik1l, Pex11b, Pex26, Pjvk, Plk5, Rbp7, Polr3k, Ppm1d, Ppm1g, Ppp4r3b, Prdm10, Prpf3, Pskh1, Psmf1, Ptrh2, Pxn, Pycr1, Rab26, Rabgap1, Rabl3, Rbks, Rcan1, Rcor2, Rfx1,
Rgs1, Rhbdf2, Rnf144a, Rnf19b, Rnf40, Sag, Rnps1, Rock1, Rpp21, Rtn4ip1, Scap, Scgn, Sec24a, Sla, Serac1, Setd4, Sfrp1, Sfrp4, Sgo2a, Sh2d1b1, Sh3pxd2a, Shq1, Slamf7, Slc22a12, Slc22a2,
Slc25a14, Slc25a24, Slc25a43, Slc27a5, Slc38a12, Slc38a4, Slc38a7, Slc5a1, Slc5a2, Slc61a1, Slc6a14, Snrpd3, Snx11, Socs3, Sowahb, Sox5, Spaca3, Spata7, Specc1l, Sprr1a, Srsf11, Ssbp2, St3gal1, Stx17, Stx19,
SULT1C3, Suox, Susd2, Susd4, Syn3, Szt2, Tbc1d23, Tcea3, Tespa1, Thap1, Thap2, Tlx2, Tmem117, Tmem39a, Tmem97, Tmlhe, Tnfrsf11b, Tnni3, Tpbg, Traf7, Tram2, Trib1, Trmt11, Trmt6, Ttll12,
Tulp3, Ube2d3, Ubqln2, Uck1, UGT2B28, Upk1b, Usp21, Utp3, Vil1, Vps26b, Wdhd1, Wdr46, Wfikkn1, Wnt2b, Wwp2, Yars2, Zbtb1, Zbtb24, Zdhhc13, Zfp583, Zfp598, Zfp628, Zfp64, Zfp661
